Phenotype: basihyal bone
Species: Danio rerio
Database: ZFIN single-gene phenotypes, by affected structure or process
Description: Endochondral bone that is median and is the anterior-most bone of the ventral hyoid arch, the 'tongue' of the a fish. Ossification of the cartilaginous basihyal is first visible at the posterior end of the club-shaped basihyal cartilage (6.0 mm). Ossification spreads throughout the cartilage, except for the anterior tip, which remains cartilaginous. The posteroventral tip extends between the left and right dorsal hypohyals.
Identifier: ZFA:0000316
Synonyms: basihyoid; glossohyal
Parent terms: is a endochondral bone; part of ventral hyoid arch
Aspect: zebrafish anatomy

Genes whose perturbation gives this phenotype (8):
- trpm7 (transient receptor potential cation channel, subfamily M, member 7): (ossified) trpm7<j124e1/j124e1> ZDB-PUB-050413-15
- unc45b (unc-45 myosin chaperone B): (mislocalised ventrally) AB + MO1-unc45b ZDB-PUB-061229-29; (decreased length) AB + MO1-unc45b ZDB-PUB-061229-29
- fgfr3 (fibroblast growth factor receptor 3): (poorly ossified) fgfr3<zf3388/zf3388> (AB) ZDB-PUB-200710-20; (chondrocyte polarity) fgfr3<zf3389/zf3389> (AB) ZDB-PUB-200710-20; (chondrocyte disorganized) fgfr3<zf3389/zf3389> (AB) ZDB-PUB-200710-20; 5 more
- nkx3-2 (NK3 homeobox 2): (anteroventral orientation) nkx3-2<el802/el802> ZDB-PUB-200613-5; (increased size) nkx3-2<el802/el802> ZDB-PUB-200613-5; (anteroventral orientation) nkx3-2<ua5011/ua5011> (AB) ZDB-PUB-200613-5; 1 more
- foxl1 (forkhead box L1): (decreased size) WT + MO1-foxl1 ZDB-PUB-061222-15
- ewsr1a (EWS RNA binding protein 1a): (position) ewsr1a<zm00260171Tg/zm00260171Tg> ZDB-PUB-150127-10
- unm_tft17: (bent) unm_tft17<tft17/tft17> (AB) ZDB-PUB-110119-23
- brpf1 (bromodomain and PHD finger containing, 1): (aplastic) brpf1<b943/b943> ZDB-PUB-080515-4; (decreased size) brpf1<t25114/t25114> ZDB-PUB-080515-4; (aplastic) brpf1<t25114/t25114> ZDB-PUB-080515-4; 5 more
